Organism: Homo sapiens
Source: miEAA, miRPathDB GO Molecular function mature

microRNAs (2):
- hsa-miR-7-5p
- hsa-miR-628-3p

microRNA set: coreceptor activity involved in Wnt signaling pathway
